Organism: Homo sapiens
Source: ChEA3 tissue library, lymphatic
Content: genes co-expressed with the factor in samples of this tissue

Co-expressed genes (299):
ATP2A3, CARMIL2, GGA2, SIDT1, NUP210, BTN2A2, JADE2, GMIP, IKZF3, QSOX2, SEL1L3, FBXO41, RAB11FIP4, ANKMY1, LPAR5, RP11-330H6.5, FBRS, PPM1K, DENND4B, NSUN5P1, HLA-DQA1, RAPGEF1, CD37, ZMIZ2, PMS2P3,
PARVG, RNF44, SBF1, CLEC2D, NPIPB4, CYTH1, SLC12A3, ASB16, PLD4, PAX5, ACSS1, HLA-DMB, PLXNA3, TNK2, HLA-DOA, RHBDF2, KCNAB3, COL19A1, WNT10A, TLE3, TNFRSF13C, VAV1, FAM53B, INTS6L, STAT6,
CTC-281F24.3, PRKD2, DENND1C, MAP4K1, NLRC5, AKNA, CCDC88C, SRRM2, MS4A1, ZNF789, TRAF5, SF1, ICOSLG, PMS2CL, ARHGEF1, RP11-488L18.4, ZNF107, RBM38, MAP3K14, AMPD3, TMC8, PRR12, WDFY4, RHOH, ZNF786,
CD22, CD79A, FCMR, HCG4P11, OSGEP, GSAP, CARD11, POU2AF1, PARP15, SFSWAP, HLA-DQB1, CARNS1, DAPP1, CTA-150C2.20, ORAI2, ARHGAP45, INPP5D, TEP1, PDE7A, TCF3, CD74, ZNF740, FMNL3, FCHSD2, CSK,
ACIN1, SYVN1, EP400, ST6GAL1, POLM, EHMT2, CTB-133G6.1, BCAS4, POU2F2, ZC3H12D, HLA-DOB, EHMT1, LIMD2, RP4-800G7.2, KDM2A, UNKL, SETD1B, MLLT6, SIT1, SYTL1, OR52N4, CBFA2T3, HINFP, APBB1IP, TRANK1,
ZBTB40, LARGE2, CNR2, AKAP17A, PRAG1, CNTRL, SIDT2, TSPAN33, BTBD6P1, DGKD, NPIPB11, PPP1R3E, LPIN1, CLK3, SYK, FAM78A, ARID1A, ETS1, POLG2, ITSN2, LAX1, CYB561A3, PSD4, FNBP1, BTK,
CCDC88B, TRIM38, LFNG, SP140, HPS4, RNF216P1, NCF1B, FCRL3, CIITA, TLR6, BLK, ARHGAP25, FCRL1, WAS, TUBGCP6, VMAC, RP11-564A8.4, FBXW7, AHSA2P, LRRC37A4P, IL10RA, SIPA1L3, TTC24, MED28, WIPF1,
CBLN3, DOCK8, DNHD1, DEPDC5, SPDYE16, RASA4CP, BAZ2A, BANK1, LENG8, MTMR4, TMEM131, ARL11, CYBC1, PLEKHG7, UBAP1L, KANSL1, GSDMB, AP000347.2, NPIPB5, POLG, ZNF646, MCOLN2, CRB2, DNAH1, ALOX12,
ARHGAP27, TATDN2, TFEB, ST3GAL5, CLK2, POM121C, POLR2J3, TLR10, OGA, ERCC5, KLHDC4, TRIM52, MICAL3, SHISAL2A, CRTC2, TUT4, PLEKHG2, ZNF827, PLCH2, STK17A, LRRC37A2, SPATC1, SEMA7A, CEP250, FCHSD1,
ADCY7, ADPGK, ZNF394, SEPTIN6, NGLY1, FMNL1, MSH5, FNBP4, GPCPD1, SLC2A11, ARID1B, PLEKHA2, BNIP3P11, WASH5P, DDX51, GOLGA2P5, OGT, TMEM154, ANO9, C12orf76, TRIM66, C15orf40, TMEM268, MARCHF9, FAM186B,
ZNF395, ZC3H4, ZNF138, CYFIP2, TEPSIN, WDR91, FBXO46, CATSPER2, EEIG1, ZNF101, ZCCHC8, TTLL3, TBC1D27P, TMC6, STRBP, SPG11, ZNF860, AC011816.1, RABEP2, MICAL1, DDI2, LAPTM5, RP4-816N1.8, FBRSL1, S100PBP,
TEX22, TGIF2, PIK3C2B, SLC9B1, RABL2A, MAPKAPK5, CNR1, ELK2AP, GRIPAP1, SNX29P2, ATP6V1G1P2, KMT2B, ADAM28, SLC35E2B, RASAL3, PTPN6, IRAK4, RALGPS2, CDK13, HVCN1, HLA-DPB1, CD19, TMEM86B, DEF6

Transcription factor: KDM2B (lysine demethylase 2B)
